Gene set: norepinephrine transport
Species: Homo sapiens
Database: Harmonizome dataset GO Biological Process Annotations 2025
Description: The directed movement of norepinephrine into, out of or within a cell, or between cells, by means of some agent such as a transporter or pore. Norepinephrine (3,4-dihydroxyphenyl-2-aminoethanol) is a hormone secreted by the adrenal medulla and a neurotransmitter in the sympathetic peripheral nervous system and in some tracts of the CNS. It is also the biosynthetic precursor of epinephrine. (Gene Ontology, GO_0015874)
Link: http://amigo.geneontology.org/amigo/term/GO:0015874
Set type: biological process
Association: gene-biological process associations from curated gene annotations
Measurement: association by literature curation

Genes (7):
- SLC29A3 (solute carrier family 29 member 3)
- SLC22A3 (solute carrier family 22 member 3)
- SLC6A2 (solute carrier family 6 member 2)
- SLC18A1 (solute carrier family 18 member A1)
- SLC29A4 (solute carrier family 29 member 4)
- SLC22A2 (solute carrier family 22 member 2)
- SLC22A1 (solute carrier family 22 member 1)
